GO term: negative regulation of fibroblast migration
Species: Macaca mulatta
Database: Gene Ontology annotations
Description: Any process that decreases the rate, frequency or extent of fibroblast cell migration. Fibroblast cell migration is accomplished by extension and retraction of a pseudopodium.
Identifier: GO:0010764
Synonyms: negative regulation of fibroblast cell migration
Parent terms: is a regulation of fibroblast migration; is a negative regulation of cell migration
Regulates: negatively regulates fibroblast migration
Aspect: biological process
Evidence codes: IBA biological aspect of ancestor; IEA electronic annotation; ISS sequence or structural similarity

Genes annotated directly (2):
- HYAL2 (hyaluronidase 2): involved in, IEA; ISS
- MACIR (macrophage immunometabolism regulator): involved in, IBA
